Set: phosphatidylglycerol metabolic process
Species: Homo sapiens
Database: Harmonizome dataset GO Biological Process Annotations 2025
Description: The chemical reactions and pathways involving phosphatidylglycerols, any of a class of phospholipids in which the phosphatidyl group is esterified to the hydroxyl group of glycerol. They are important constituents of cell membranes. (Gene Ontology, GO_0046471)
Link: http://amigo.geneontology.org/amigo/term/GO:0046471
Set type: biological process
Association: gene-biological process associations from curated gene annotations
Measurement: association by literature curation

Genes (25):
PLA2G10, PLA2G2F, CDS2, PLA2G1B, PLA2G5, PLA2G2D, OC90, LPCAT4, PLA2G2C, ABCA3, PLA2G4B, LPCAT1, PLA2G4A, PLA2G3, SERAC1, PLA2G4F, LPGAT1, PLA2G2E, TPGS1, CRLS1, PNPLA8, PLA2G2A, PLA2G15, GPAM, PLA2G4D
